Gene set: Acute myeloid leukemia with t(6;9)(p23;q34) ORPHA:402014
Species: Homo sapiens
Database: Enrichr library Orphanet Augmented 2021
Set type: genes associated with a disease
Resource: http://www.orphadata.org/

Genes (102):
- TTF2 (transcription termination factor 2)
- THOC2 (THO complex subunit 2)
- KIF11 (kinesin family member 11)
- ZNF207 (zinc finger protein 207)
- ANP32E (acidic nuclear phosphoprotein 32 family member E)
- CENPK (centromere protein K)
- CKAP2 (cytoskeleton associated protein 2)
- CHAF1A (chromatin assembly factor 1 subunit A)
- MTBP (MDM2 binding protein)
- SASS6 (SAS-6 centriolar assembly protein)
- POLA2 (DNA polymerase alpha 2, accessory subunit)
- NUP214 (nucleoporin 214)
- MCM8 (minichromosome maintenance 8 homologous recombination repair factor)
- USP1 (ubiquitin specific peptidase 1)
- HNRNPUL1 (heterogeneous nuclear ribonucleoprotein U like 1)
- MIS18BP1 (MIS18 binding protein 1)
- BLM (BLM RecQ like helicase)
- SMC4 (structural maintenance of chromosomes 4)
- PRPF40A (pre-mRNA processing factor 40A)
- NUP107 (nucleoporin 107)
- TCOF1 (treacle ribosome biogenesis factor 1)
- KNTC1 (kinetochore associated 1)
- PRPF38A (pre-mRNA processing factor 38A)
- FANCI (FA complementation group I)
- TMPO (thymopoietin)
- HNRNPR (heterogeneous nuclear ribonucleoprotein R)
- HNRNPA3 (heterogeneous nuclear ribonucleoprotein A3)
- DNMT1 (DNA methyltransferase 1)
- NUP153 (nucleoporin 153)
- NUP50 (nucleoporin 50)
- ATAD5 (ATPase family AAA domain containing 5)
- NUP205 (nucleoporin 205)
- CDK12 (cyclin dependent kinase 12)
- RBL1 (RB transcriptional corepressor like 1)
- SERBP1 (SERPINE1 mRNA binding protein 1)
- KPNB1 (karyopherin subunit beta 1)
- DEK (DEK proto-oncogene)
- POLE (DNA polymerase epsilon, catalytic subunit)
- FANCD2 (FA complementation group D2)
- U2SURP (U2 snRNP associated SURP domain containing)
- TCERG1 (transcription elongation regulator 1)
- SUZ12 (SUZ12 polycomb repressive complex 2 subunit)
- WDR76 (WD repeat domain 76)
- XPO1 (exportin 1)
- NCAPG2 (non-SMC condensin II complex subunit G2)
- CCAR1 (cell division cycle and apoptosis regulator 1)
- CLSPN (claspin)
- CNOT1 (CCR4-NOT transcription complex subunit 1)
- TOPBP1 (DNA topoisomerase II binding protein 1)
- SET (SET nuclear proto-oncogene)
- HNRNPD (heterogeneous nuclear ribonucleoprotein D)
- KHDRBS1 (KH RNA binding domain containing, signal transduction associated 1)
- NUP160 (nucleoporin 160)
- TRA2B (transformer 2 beta homolog)
- SRRM1 (serine and arginine repetitive matrix 1)
- RBMX (RNA binding motif protein X-linked)
- STIL (STIL centriolar assembly protein)
- VRK1 (VRK serine/threonine kinase 1)
- HAUS6 (HAUS augmin like complex subunit 6)
- DDX21 (DExD-box helicase 21)
- SMC2 (structural maintenance of chromosomes 2)
- ARHGAP11B (Rho GTPase activating protein 11B)
- ORC1 (origin recognition complex subunit 1)
- THRAP3 (thyroid hormone receptor associated protein 3)
- PRP4K (pre-mRNA processing factor kinase PRP4K)
- PNN (pinin, desmosome associated protein)
- KNL1 (kinetochore scaffold 1)
- DDX46 (DEAD-box helicase 46)
- DHX9 (DExH-box helicase 9)
- DBF4 (DBF4-CDC7 kinase regulatory subunit)
- PDS5A (PDS5 cohesin associated factor A)
- SGO1 (shugoshin 1)
- SCAF4 (SR-related CTD associated factor 4)
- PRRC2C (proline rich coiled-coil 2C)
- RFWD3 (ring finger and WD repeat domain 3)
- CEP152 (centrosomal protein 152)
- SUPT16H (SPT16 homolog, facilitates chromatin remodeling subunit)
- LBR (lamin B receptor)
- PAPOLA (poly(A) polymerase alpha)
- ARHGAP11A (Rho GTPase activating protein 11A)
- HNRNPK (heterogeneous nuclear ribonucleoprotein K)
- TGS1 (trimethylguanosine synthase 1)
- SRPK1 (SRSF protein kinase 1)
- POLA1 (DNA polymerase alpha 1, catalytic subunit)
- CTCF (CCCTC-binding factor)
- SMC1A (structural maintenance of chromosomes 1A)
- NAA15 (N-alpha-acetyltransferase 15, NatA auxiliary subunit)
- PRIM1 (DNA primase subunit 1)
- NOL8 (nucleolar protein 8)
- SNRNP200 (small nuclear ribonucleoprotein U5 subunit 200)
- BAZ1B (bromodomain adjacent to zinc finger domain 1B)
- LMNB1 (lamin B1)
- SMARCC1 (SWI/SNF related BAF chromatin remodeling complex subunit C1)
- PAXIP1 (PAX interacting protein 1)
- NCAPD2 (non-SMC condensin I complex subunit D2)
- HNRNPC (heterogeneous nuclear ribonucleoprotein C)
- NUP155 (nucleoporin 155)
- TPR (translocated promoter region, nuclear basket protein)
- BRCA1 (BRCA1 DNA repair associated)
- KIF20B (kinesin family member 20B)
- EIF3A (eukaryotic translation initiation factor 3 subunit A)
- NUP98 (nucleoporin 98 and 96 precursor)
